# decreased cytosolic large ribosomal subunit level

Organism: Schizosaccharomyces pombe
Source: PomBase single-locus phenotype annotations

A physical cellular phenotype observed in the vegetative growth phase of the life cycle in which cells contain fewer free large ribosomal subunits in the cytosol than normal.

Genes whose perturbation gives this phenotype (2):
- rrs1 (ribosome biogenesis protein Rrs1): rrs1-L51P (nucleotide_mutation, Not assayed or wild type, Other) PMID:26122634; rrs1-D14/22G (amino_acid_mutation, Not assayed or wild type, Other) PMID:26122634
- noc3 (Noc2p-Noc3p complex subunit Noc3): noc3-IIPGY-271-AAAAA (amino_acid_mutation, Not assayed or wild type, Other) PMID:18606828

Identifier: FYPO:0004688
Synonyms: cytosolic large ribosomal subunit present at decreased level; decreased 60S ribosomal subunit level; decreased cytosolic large ribosomal subunit level during vegetative growth; reduced cytosolic large ribosomal subunit level
Parent terms: is a altered level of macromolecular complex during vegetative growth; is a abnormal cellular physical quality phenotype during vegetative growth
